rhizomelic chondrodysplasia punctata type 3
Mus musculus, Alliance of Genome Resources disease annotations

A rhizomelic chondrodysplasia punctata that has material basis in autosomal recessive inheritance of homozygous or compound heterozygous mutation in the AGPS gene on chromosome 2q31.2.

Identifier: DOID:0110853
Synonyms: AGPS deficiency; AGPS-RELATED CONDITION; alkyldihydroxyacetonephosphate synthase deficiency; alkylglycerone-phosphate synthase deficiency; RCDP3
Parent terms: is a rhizomelic chondrodysplasia punctata
Evidence codes: IEA electronic annotation; TAS traceable author statement

Associated genes (1):
- Agps (alkylglycerone phosphate synthase): implicated, TAS (Agps<bs2>) PMID:21353609 | implicated via orthology, IEA based on AGPS (Hsa)
